NIPAL3 (Homo sapiens): relations recorded in curated interaction databases

NIPAL3 interacts with ATP6V0C (IntAct/BioGRID) [PMID 32296183]; CD79A (IntAct/BioGRID) [PMID 32296183]; EDA (IntAct/BioGRID) [PMID 25416956, 31515488, 32296183]; ELAVL1 (BioGRID) [PMID 19322201]; GJA5 (IntAct/BioGRID) [PMID 32296183]; GPX8 (IntAct/BioGRID) [PMID 32296183]; LMNA (BioGRID) [PMID 24623722]; MANBAL (IntAct/BioGRID) [PMID 32296183]; MFF (IntAct/BioGRID) [PMID 32296183]; RAB11A (BioGRID) [PMID 34079125]; RNF123 (BioGRID) [PMID 29676528]; SEC61B (BioGRID) [PMID 32788342]; TMEM14B (IntAct/BioGRID) [PMID 32296183]; VIM (IntAct/BioGRID) [PMID 30021884]; VMA21 (IntAct/BioGRID) [PMID 32296183]; VPS45 (IntAct/BioGRID) [PMID 28514442, 33961781].